# positive regulation of digestive system process

Organism: Caenorhabditis elegans
Source: Gene Ontology annotations
Aspect: biological process
Evidence codes: IMP mutant phenotype

Any process that increases the frequency, rate or extent of a digestive system process, a physical, chemical, or biochemical process carried out by living organisms to break down ingested nutrients into components that may be easily absorbed and directed into metabolism.

Genes annotated directly (2):
- egl-21 (Carboxypeptidase E): involved in, IMP PMID:17564681
- egl-3 (Neuroendocrine convertase 2): involved in, IMP PMID:17564681

Further genes annotated to more specific terms (13):
- aex-5 (Endoprotease aex-5)
- syx-3 (Putative syntaxin-3)
- nlp-40 (Peptide P4)
- pbo-5 (Proton-gated ion channel subunit pbo-5)
- aex-1 (C2 domain-containing protein aex-1)
- pbo-4 (Na(+)/H(+) exchanger protein 7)
- aex-3 (MAP kinase-activating death domain protein)
- aex-6 (small monomeric GTPase)
- exp-1 (Gamma-aminobutyric acid receptor exp-1)
- aex-2 (G-protein coupled receptor aex-2)
- dsc-1 (Homeobox protein dsc-1)
- aex-4 (t-SNARE protein aex-4)
- ric-7 (CRAL-TRIO domain-containing protein;DUF1336 domain-containing protein;uncharacterized protein)

Identifier: GO:0060456
Parent terms: is a regulation of digestive system process; is a positive regulation of multicellular organismal process
Regulates: positively regulates digestive system process
Child terms with annotated genes: positive regulation of intestinal absorption (7); positive regulation of defecation (11)
